GO term: C2H2 zinc finger domain binding
Species: Gallus gallus
Database: Gene Ontology annotations
Description: Binding to a C2H2-type zinc finger domain of a protein. The C2H2 zinc finger is the classical zinc finger domain, in which two conserved cysteines and histidines co-ordinate a zinc ion.
Identifier: GO:0070742
Parent terms: is a protein domain specific binding
Aspect: molecular function
Evidence codes: IEA electronic annotation

Genes annotated directly: enables, IEA (5):
GATA2, TAF9, THAP8, WT1, ZXDC
